# Tracheal Diseases

Organism: Homo sapiens
Source: DisGeNET, all sources
Class: Disease or Syndrome

Score below 0.1, mostly text-mined (155):
CFTR, TRPV1, SCGB3A2, CALCA, IL17A, TAC1, IFNB1, IFNG, IL1B, MUC3A, MUC5AC, TEF, TNF, SCGB1A1, TRPA1, UGT2A1, SIGLEC8, BPIFA1, MBD3, DPEP3, SCGB3A1, MUC5B, ACTB, AHSG, ALDH2,
CASP3, CAV1, CD81, COL2A1, COX7A1, CTNNB1, CYP2A13, CYP2B6, DEFB1, DPEP1, DSC1, DSC3, EGFR, FHIT, FOXF1, NR3C1, GSS, GSTM1, HOXA5, IFNA1, IFNA13, IL6, IL7R, IL18, IRF7,
IVL, KCNJ13, KRT8, KRT14, LCN1, MBD1, MID1, MMP7, MPI, MRC1, MUC2, PPP1R12A, CEACAM6, NOTCH1, NTRK2, OA3, TNFRSF11B, P2RX3, SERPINF1, PI3, PRLR, PTH, PTGS2, RPE65, RPS6,
RTKN, SARS1, CCL2, CCL11, CXCL12, SELP, SLC9A2, SNAI1, SOX9, STAT3, STAT6, TBX1, TLR3, TMPRSS2, TP73, UVRAG, VCAM1, VEGFC, VIP, SCLC1, MKKS, AXIN2, TP63, APLN, MBD2,
MSC, LITAF, TRAF4, HDAC6, WFDC2, CKAP4, FSTL1, CD300A, NLRP1, DICER1, SEC14L2, DNAAF11, SPDEF, DNAI1, IL17B, TRPM5, KLK12, TUBE1, SLC25A37, EXOC6, OTUD4, MKS1, SARS2, ODAM, ANO1,
DEFB103B, ADCK1, VANGL2, NLRC4, ACE2, IFIH1, DPEP2, PIF1, PPP1R2C, AMN, ARHGAP24, SOX7, RSPH1, BPIFB1, ACP4, MUC16, NLRP3, DCD, CDAN1, ABCA13, LCA5, OR10A4, TMPRSS11A, COX8BP, MIR132,
MIR155, MIR30A, DEFB103A, MIR133B, POTEF

UMLS: C0040580
